Organism: Mus musculus
Source: Gene Ontology annotations
Aspect: cellular component
Further genes annotated only to more specific terms: 7004
Evidence codes: IDA direct assay

Genes annotated directly (1):
- Nlrp6 (NLR family, pyrin domain containing 6): is active in, IDA PMID:34678144

GO term: membraneless organelle
Organized structure of distinctive morphology and function, not bounded by a lipid bilayer membrane. Includes ribosomes, the cytoskeleton and chromosomes.
Identifier: GO:0043228
Synonyms: membrane-less organelle; non-membrane-bounded organelle; non-membrane-enclosed organelle
Parent terms: is a organelle
Child terms with annotated genes: intracellular membraneless organelle (7003); extracellular membraneless organelle (2)
